decreased size of the retinal inner nuclear layer
Xenopus laevis, Xenbase phenotype annotations

An abnormal reduction in the size of the retinal inner nuclear layer.

Identifier: XPO:0128431
Synonyms: abnormally small retinal inner nuclear layer

Genes whose perturbation gives this phenotype (2):
- pax6.L (paired box 6 L homeolog): CRISPR PMID:31872467
- pax6.S (paired box 6 S homeolog): CRISPR PMID:31872467
